Transcription factor: E2F4 (E2F transcription factor 4)
Species: Homo sapiens
Database: ChEA3 tissue library, osteoblast
Content: genes co-expressed with the factor in samples of this tissue

Co-expressed genes (300):
OGFR, TRABD, RANBP3, MAP3K11, HELZ2, LY6E, NELFA, SCRIB, MED25, INTS11, CTB-50L17.10, MEN1, TRIM14, INO80E, IL4I1, HOMER3, IRF9, PRKD2, SYMPK, BRAT1, PIM3, SHFL, DUS1L, SIPA1, SLC25A28,
TRAF7, ADAT3, PRDM8, ADCK5, RNF31, TELO2, BATF2, HLA-C, CTD-2576F9.1, MAEA, HMG20B, CLEC11A, CNP, FBXL19, LLGL1, CMPK2, CSF3, ARAP3, DNAAF5, TRAF2, GTPBP1, U2AF2, TOR4A, HLA-B, GPN2,
TJAP1, FAM167A, SELENOO, ATG4B, SART1, TRMT2A, RHOT2, GMPR, TLNRD1, ETNK2, TAP1, ABHD17A, FZR1, IRF7, TMUB1, CAPN15, MX2, AAMP, HOXC13, SPOUT1, UQCRFS1P1, SLC2A8, TMEM132A, PEX14, EIF4BP7,
CIAO3, CSNK1G2, CXXC1, PAK4, TRMT1, EPN1, CPXM1, CACTIN, FLOT1, MTG2, MED16, SCAF1, TLE5, PARP9, SHKBP1, PRPF31, REXO1, CLUH, IFI6, CCND3, PROB1, RP11-80H5.5, TOP3B, CD82, DAZAP1,
PBX4, TNIP2, MOV10, MSMP, KIFC3, CPSF1, CTU1, HOXD13, IFIH1, PIGQ, HDAC1, LYPD3, EIF3FP3, RP11-64K7.1, SNCG, OAS3, RPSAP53, CTD-2410N18.5, KHSRP, IER5, CSNK1D, DDX23, GRB7, UNK, DDX51,
MAP2K7, HERC6, EEF1A1P19, TFAP2A, SHROOM1, SLC27A2, PSRC1, ZDHHC12, RANGAP1, UBE2SP1, C1orf159, H1-10, STARD3, ZC3H3, CAMK1G, SLC39A1, SUPT16HP1, HSP90AA6P, RTL8A, CITED4, ARHGEF1, EHMT2, RP11-1035H13.3, PPAN, SFRP1,
PPM1F, AKR1B1, ISL1, PPP5C, RP11-889L3.4, NACA3P, CCDC85B, RPL26P3, UBE2J2, CNOT3, MAP4K2, PPP1R35, PARP10, SUGP1, RNF166, PUS1, RABL6, PRLR, LAP3, ZNF536, ASPSCR1, MTA1, LAP3P2, AGPAT2, TRIP6,
UBALD1, XXBAC-BPG246D15.9, TBX2, SAMHD1, TOR2A, AC016739.2, PRELID1P1, TERT, SERPINH1P1, CCDC61, MAMSTR, ZNF414, CLASRP, RPL23AP97, SIRPAP1, POLRMT, FAM162B, ATP6V0C, TBX3, IFITM1, RELB, SUPT5H, AGTRAP, KRI1, GNB1L,
CDC42EP4, RPUSD1, YDJC, CYBC1, MGAT1, SLC39A3, BORCS8-MEF2B, ECEL1P2, ZFYVE19, RAD9A, PARP4P1, FBRSL1, CPTP, ABHD16B, IL7R, PIAS4, CTSC, UBXN11, SIRT6, LRRC45, GIT1, LDHAP3, IRF2BP1, SDHA, TARS2,
WASH3P, DNM1, SLX1B, BAX, PHLDB3, SRRT, ABHD8, FBXL6, DHX58, FKBP8, TRIP10, MX1, ATG2A, TMEM39B, USF2, CDC25B, TAF6, RAPGEF3, GGA1, SALL1, FAH, STAMBPL1, NECAB3, CIZ1, TOP3BP1,
RPL36A-HNRNPH2, ZNF598, SRSF4, H2AX, ZNF703, HOXC11, UPF1, IFITM3, DUSP4, SSTR1, DUS3L, ATP5F1EP2, TRIR, SAFB, HAUS5, PNPLA2, STK11, PGS1, HSP90AB2P, TYK2, KCNAB3, STK24P1, HNRNPL, HYAL2, FCMR,
CNNM1, GATA2, CTD-2545G14.7, CTA-351J1.1, CLIC6, SNX19P2, DCAF15, SH3BP1, TMEM222, RAB11B, OXA1L, SUCLA2P1, DTX3L, RBM42, RAP1GAP2, RNF126, SLC22A4, ENTREP3, HHEX, ATAD3B, TYMP, LMAN2, REXO4, IFIT2, NFKBIE
